# GPI anchor metabolic process

Organism: Candida albicans SC5314
Source: Gene Ontology annotations
Aspect: biological process
Evidence codes: IMP mutant phenotype; ISS sequence or structural similarity

The chemical reactions and pathways involving glycosylphosphatidylinositol anchors, molecular mechanisms for attaching membrane proteins to the lipid bilayer of cell membranes. Structurally they consist of a molecule of phosphatidylinositol to which is linked, via the C-6 hydroxyl of the inositol, a carbohydrate chain. This chain is in turn linked to the protein through an ethanolamine phosphate group, the amino group of which is in amide linkage with the C-terminal carboxyl of the protein chain, the phosphate group being esterified to the C-6 hydroxyl of the terminal mannose of the core carbohydrate chain.

Genes annotated directly (4):
- BST1: acts upstream of or within, IMP PMID:27708385
- GPI13 (mannose-ethanolamine phosphotransferase): acts upstream of or within, ISS PMID:12101300
- GPI7 (mannose-ethanolamine phosphotransferase): acts upstream of or within, IMP PMID:12101300
- MCD4 (mannose-ethanolamine phosphotransferase): acts upstream of or within, ISS PMID:12101300

Further genes annotated to more specific terms (22):
- ARV1 (sterol homeostasis protein)
- AUR1 (inositol phosphorylceramide synthase)
- CAALFM_C104280CA (GPI-anchor transamidase)
- CAALFM_C300470WA (uncharacterized protein)
- CAALFM_C407200CA (putative lipid phosphatase)
- CAALFM_C503460CA (uncharacterized protein)
- CAALFM_C505040WA (putative glycosylphosphatidylinositol-alpha 1,2 mannosyltransferase)
- CAALFM_C505210WA (uncharacterized protein)
- CAALFM_C601370WA (uncharacterized protein)
- CWH43 (Cwh43p)
- DPM1 (dolichyl-phosphate beta-D-mannosyltransferase)
- ERI1
- GPI1 (phosphatidylinositol N-acetylglucosaminyltransferase)
- GPI14
- GPI15
- GPI19 (phosphatidylinositol N-acetylglucosaminyltransferase)
- GPI2 (phosphatidylinositol N-acetylglucosaminyltransferase)
- GUP1 (O-acyltransferase)
- GWT1 (glucosaminyl-phosphotidylinositol O-acyltransferase)
- IPT1 (inositolphosphotransferase)
- SMP3 (glycosylphosphatidylinositol-alpha 1,2 mannosyltransferase)
- SPT14 (phosphatidylinositol N-acetylglucosaminyltransferase)

Identifier: GO:0006505
Synonyms: glycosylphosphatidylinositol metabolic process; glycosylphosphatidylinositol metabolism; GPI anchor metabolism
Parent terms: is a glycerophospholipid metabolic process; is a glycolipid metabolic process
Child terms with annotated genes: GPI anchor biosynthetic process (23); mannosyl diphosphorylinositol ceramide metabolic process (2)
